plasma membrane of cell tip
Arabidopsis thaliana, Gene Ontology annotations

The portion of the plasma membrane surrounding the cell tip.

Identifier: GO:0031520
Synonyms: 'plasma membrane, cell tip'
Parent terms: is a plasma membrane region; part of cell tip
Aspect: cellular component
Evidence codes: IDA direct assay

Genes annotated directly (1):
- RHD4 (Phosphoinositide phosphatase family protein): located in, IDA PMID:18281508
